early erythroid, bonemarrow pelvis
Homo sapiens, Human Reference Atlas ASCT+B tables

Located in: Bone marrow
Organ: bonemarrow pelvis
References: DOI: 10.1371/journal.pone.0162209

Gene markers (8):
MYC, GATA1, KCNH2, EPCAM, CD36, APOC1, KLF1, PRSS57

Protein markers (6):
- CD105+
- CD117+
- CD235alo
- CD36+
- CD45lo
- CD71+
